Organism: Mus musculus
Source: CellMarker 2.0
Tissue: Sciatic nerve
Condition: normal

Marker genes (3):
- Ccr5 (C-C motif chemokine receptor 5): experiment (PMID 35058362)
- Tcrd (T cell receptor delta chain): experiment (PMID 35058362)
- Ncr1 (natural cytotoxicity triggering receptor 1): experiment (PMID 35058362)

Cell type: Gamma delta(γδ) T cell, Sciatic nerve
Cell Ontology: CL:0000798
Papers: Pathogenic TNF-α drives peripheral nerve inflammation in an Aire-deficient model of autoimmunity. Proceedings of the National Academy of Sciences of the United States of America 2022 (PMID 35058362)
